ANKRD62P1-PARP4P3
Homo sapiens, Enrichr library lncHUB lncRNA Co-Expression

Set type: genes whose expression correlates most with the named gene across public RNA-seq samples
Resource: https://amp.pharm.mssm.edu/lnchub/

Genes (100):
- ADCYAP1R1 (ADCYAP receptor type I)
- ADGRB1 (adhesion G protein-coupled receptor B1)
- ADGRL3 (adhesion G protein-coupled receptor L3)
- AHCYL1 (adenosylhomocysteinase like 1)
- ARHGAP35 (Rho GTPase activating protein 35)
- ARHGEF6 (Rac/Cdc42 guanine nucleotide exchange factor 6)
- BCAN (brevican)
- CACNG7 (calcium voltage-gated channel auxiliary subunit gamma 7)
- CADM2 (cell adhesion molecule 2)
- CADM4 (cell adhesion molecule 4)
- CASTOR3P (CASTOR family member 3, pseudogene)
- CDH20 (cadherin 20)
- CLASP2 (cytoplasmic linker associated protein 2)
- CLIP3 (CAP-Gly domain containing linker protein 3)
- CRB1 (crumbs cell polarity complex component 1)
- CSMD2 (CUB and Sushi multiple domains 2)
- CTNND2 (catenin delta 2)
- CXXC4 (CXXC finger protein 4)
- DAAM2 (dishevelled associated activator of morphogenesis 2)
- DCLK2 (doublecortin like kinase 2)
- DENND5A (DENN domain containing 5A)
- DISP3 (dispatched RND transporter family member 3)
- DLGAP1 (DLG associated protein 1)
- DLL3 (delta like canonical Notch ligand 3)
- DNM3 (dynamin 3)
- DSCAM (DS cell adhesion molecule)
- DSCAML1 (DS cell adhesion molecule like 1)
- FAM110B (family with sequence similarity 110 member B)
- FAM120C (family with sequence similarity 120 member C)
- FAM168A (family with sequence similarity 168 member A)
- FCHSD2 (FCH and double SH3 domains 2)
- FRMD5 (FERM domain containing 5)
- FXYD6 (FXYD domain containing ion transport regulator 6)
- GAB1 (GRB2 associated binding protein 1)
- GALNT13 (polypeptide N-acetylgalactosaminyltransferase 13)
- GPM6A (glycoprotein M6A)
- GPM6B (glycoprotein M6B)
- GRIA2 (glutamate ionotropic receptor AMPA type subunit 2)
- GRIA3 (glutamate ionotropic receptor AMPA type subunit 3)
- GRIA4 (glutamate ionotropic receptor AMPA type subunit 4)
- GRIK3 (glutamate ionotropic receptor kainate type subunit 3)
- GRIK4 (glutamate ionotropic receptor kainate type subunit 4)
- HFM1 (helicase for meiosis 1)
- IQCJ (IQ motif containing J)
- KCND2 (potassium voltage-gated channel subfamily D member 2)
- KCNN3 (potassium calcium-activated channel subfamily N member 3)
- KIF1B (kinesin family member 1B)
- KLRC3 (killer cell lectin like receptor C3)
- KLRC4 (killer cell lectin like receptor C4)
- LRIG1 (leucine rich repeats and immunoglobulin like domains 1)
- LUZP2 (leucine zipper protein 2)
- MAPT (microtubule associated protein tau)
- MARCHF8 (membrane associated ring-CH-type finger 8)
- MATR3 (matrin 3)
- MIR9-1HG (MIR9-1 host gene)
- MKRN3 (makorin ring finger protein 3)
- NCAM1 (neural cell adhesion molecule 1)
- NDRG2 (NDRG family member 2)
- NFIA (nuclear factor I A)
- NKAIN4 (sodium/potassium transporting ATPase interacting 4)
- NLGN2 (neuroligin 2)
- NOVA1 (NOVA alternative splicing regulator 1)
- NTRK2 (neurotrophic receptor tyrosine kinase 2)
- OGFRL1 (opioid growth factor receptor like 1)
- OLIG1 (oligodendrocyte transcription factor 1)
- OLIG2 (oligodendrocyte transcription factor 2)
- OPHN1 (oligophrenin 1)
- OSGIN2 (oxidative stress induced growth inhibitor family member 2)
- P2RY12 (purinergic receptor P2Y12)
- PCDH15 (protocadherin related 15)
- PEA15 (proliferation and apoptosis adaptor protein 15)
- PWWP3A (PWWP domain containing 3A, DNA repair factor)
- QKI (QKI, KH domain containing RNA binding)
- RAB30 (RAB30, member RAS oncogene family)
- RAP2A (RAP2A, member of RAS oncogene family)
- RFTN2 (raftlin family member 2)
- SALL2 (spalt like transcription factor 2)
- SCN1A (sodium voltage-gated channel alpha subunit 1)
- SCN3A (sodium voltage-gated channel alpha subunit 3)
- SETD5 (SET domain containing 5)
- SHD (Src homology 2 domain containing transforming protein D)
- SHISA7 (shisa family member 7)
- SLC25A26 (solute carrier family 25 member 26)
- SMOC1 (SPARC related modular calcium binding 1)
- SOX8 (SRY-box transcription factor 8)
- SPHKAP (SPHK1 interactor, AKAP domain containing)
- STH (saitohin)
- STOX1 (storkhead box 1)
- SYTL4 (synaptotagmin like 4)
- TAPT1 (transmembrane anterior posterior transformation 1)
- TCF12 (transcription factor 12)
- THRA (thyroid hormone receptor alpha)
- TNRC6C (trinucleotide repeat containing adaptor 6C)
- TRPS1 (transcriptional repressor GATA binding 1)
- TTC3 (tetratricopeptide repeat domain 3)
- TTYH1 (tweety family member 1)
- VIPR2 (vasoactive intestinal peptide receptor 2)
- ZFP14 (ZFP14 zinc finger protein)
- ZMYND11 (zinc finger MYND-type containing 11)
- ZNF84 (zinc finger protein 84)
